microRNA set: AGGUCGU
Species: Mus musculus
Database: miEAA, miRBase Seed family mature

microRNAs (1):
- mmu-miR-431-3p
